Organism: Homo sapiens
Source: Harmonizome dataset GeneRIF Biological Term Annotations
Set type: biological term
Association: gene-biological term associations from literature-supported statements describing functions of genes
Measurement: association by literature curation

Genes (16):
P2RX7 SCN5A TRPV4 GJB2 ASIC1 LRRK2 HIF1A TRPV6 MCOLN1 PRNP FGB TRPM7 UNC13D TRPC6 TRPC1 LEP

Gene list: permeable
